Organism: Rattus norvegicus
Source: Rat Genome Database disease ontology annotations
Evidence codes: ISO sequence orthology

Genes annotated directly (1):
- Cenatac (centrosomal AT-AC splicing factor): ISO from OMIM; ISO from ClinVar PMID:25741868

Disease: mosaic variegated aneuploidy syndrome 4
A mosaic variegated aneuploidy syndrome that is characterized by mosaic aneuploidy, patients have microcephaly, mild developmental delay, and mild maculopathy and that has material basis in compound heterozygous mutation in the CENATAC gene on chromosome 11q23.
Identifier: DOID:0060981
Synonyms: MVA4
Parent terms: is a autosomal recessive disease; is a mosaic variegated aneuploidy syndrome
